# type 1 fibroblast growth factor receptor binding

Organism: Gallus gallus
Source: Gene Ontology annotations
Aspect: molecular function
Evidence codes: IBA biological aspect of ancestor; IEA electronic annotation

Binding to a type 1 fibroblast growth factor receptor (FGFR1).

Genes annotated directly (2):
- FGF23 (fibroblast growth factor 23): enables, IBA; IEA
- FGF8 (fibroblast growth factor 8): enables, IBA

Identifier: GO:0005105
Parent terms: is a fibroblast growth factor receptor binding
